# ZNF497 (zinc finger protein 497)

Organism: Homo sapiens
Source: ChEA3 tissue library, upper GI
Content: genes co-expressed with the factor in samples of this tissue

Co-expressed genes (300):
CHRNB3, RPL21P42, ZNF248, RP3-522D1.2, CTD-2533K21.1, RP11-47G4.1, NDUFA9P1, FAM86GP, RP4-728D4.3, LAMTOR5P1, ARGFX, NOP56P2, RP11-701I24.1, NTN5, NOL8P1, MTND5P24, HTR5A, RPS15AP36, CTD-2282P23.1, SSX6P, RPL7P57, ZNF863P, RP11-567G24.1, HNRNPA1P43, FAM27D1,
RP11-61G24.1, RP3-403A15.1, NXPH4, AQP11, RPS7P15, CD8B, SCML2P1, DDRGK1, GPR143, ATP1B1P1, ST7, TARS3, RAX2, CALCR, UVSSA, QRFPR, ZC3H11A, CDK14, RPL23AP55, WDR55, PPP3R2, SNRPCP13, GPR61, ADAMTSL2, HSPB9,
CTD-2013N17.1, SOHLH2, RPL21P133, RADX, NPHP3, ZNF785, RP11-29H23.5, POLN, VCPIP1, ABCB7, RP11-195B21.3, RBM28, ZDHHC17, HCN1, GPR37, SLC36A4, RHD, U2AF1L4, RP11-247I13.3, NSUN3, SS18L1, SLIRP-OT1, RP11-115A15.2, CTD-2021A8.3, CH17-248H7.3,
PABPC1P11, KCNRG, ADAMTS19, CTC-512J12.7, BCO2, RP11-690G19.4, RP11-114G11.3, ARHGAP33, DNAJC19P1, RP11-820I16.2, PAPOLB, INPP5J, PACC1, OLFM1, CHORDC2P, AC073069.2, PABPC1P8, PABPC1P7, CYP27C1, CH17-164J11.1, RP11-1281K21.1, RP11-550C4.4, HTR1D, RP11-241F15.7, RSF1,
HMGB1P12, AC010240.2, AC013399.3, MTND4P34, RP11-163E9.1, KNCN, CTD-2384B9.1, CTC-281F24.3, KNOP1P4, ATP5MGP2, AC009336.19, KRTAP9-8, KSR1, KLHL27, CNGB1, RPL23AP44, C22orf39, ASS1P7, COL26A1, ADRB3, ZPR1P1, FBXO3, RPL35AP31, CTD-2547L16.3, LIMS2,
IMPDH1P10, RP13-395E19.4, SNAPC1, SNCAIP, RP11-546M4.1, FMO6P, PPWD1, NKAPD1, CCDC61, ABRA, CALB2, IDH2, ADA2, ACADL, HEATR5A, ZNF605, TENT2, AASS, PTMAP1, OR12D3, RPL21P43, DLC1, GABRR3, RAB15, RPL21P132,
RPL17P50, ANTKMT, HMGB1P21, RP11-778J16.2, PEX3, KRT18P32, FAM9A, CLMP, SEC14L1P1, AMER3, SULT4A1, XPA, AC092569.2, AC005281.1, AC009237.8, GAS2L2, INHCAP, RP11-812I20.2, MIPEPP1, WDR25, SRPK2, AC000095.12, FOXB1, CMTM2, AC138517.6,
ZC3H12D, RP11-841C19.1, MIEF2, SETD1B, DDX42, SPTSSA, EDA2R, SMIM21, SLC30A8, RPS4XP8, PCDHGA3, ROPN1B, MRPL22, TMEM39A, RASA2, DDX43P2, HOXB9, POMP, RP11-512G4.1, SOX7, UQCRFS1P2, ABCA6, PSG11, KCNN3, GAB4,
PCMTD1P7, RPL23AP48, GATC, RP11-562I5.2, RPSAP66, POR, ZGLP1, CNTNAP3, TOGARAM1, C16orf82, ADCYAP1, LPAR4, TMEM145, ACVR1, ARHGEF38, RP11-131J4.12, HOXB4, RP11-296E7.1, LOC102723475, SNX2, CRTC1, MED10, RPL9P18, CTD-2616J11.11, ZNF962P,
RPL7AP69, OR52A1, TBX21, CHN2, KLRC1, PLA2G15, ELP6, SNRPCP3, PTCHD3P2, FRMPD4, ZNF439, SP9, RP11-1415C14.4, SINHCAFP2, PNPLA2, RP11-820K3.2, RP3-393E18.1, MTRF1L, NOAZFP, ZNF10, ANKRD20A1, DDX51, MTRR, EIF1AXP1, RPS11P6,
UBE2G2, BUB3, RP11-124D2.7, MLLT10, DUXAP7, RP11-44F21.4, RP11-492I2.1, AC005752.10, AC017081.2, BEST1, PCMTD1P2, ALPK2, CTNS, ALDH5A1, RP11-587D21.1, ARGLU1, FIG4, TMEM178A, GAPDHP1, MCUB, FGF18, GLYR1, RP11-365D9.1, GNE, RP11-75L1.2,
CICP27, RGS13, RP3-405J10.5, NUDT4, NRL, RP9, RP11-498M14.1, RP11-730B22.1, NDUFA1, SMPD2, AP000436.4, HCRTR2, ZNF667, FAM163A, BOLL, RP11-34P1.1, TERB2, DBF4B, PHF23, LIX1, RP11-377D9.1, ARHGEF7, DOCK10, RBM26, AC110615.1
